Organism: Candida albicans SC5314
Source: Candida Genome Database phenotype annotations

Genes whose perturbation gives this phenotype (1):
- LYS1 (saccharopine dehydrogenase (NAD+, L-lysine-forming)): reduction of function, heterozygous diploid, classical genetics, site-directed mutagenesis study, defining residues involved in catalysis of saccharopine dehydrogena PMID:16292576

Phenotype: protein activity: abnormal
The enzymatic or other activity of a protein.
